# ventromedial hypothalamic nucleus, left

Organism: Homo sapiens
Source: Harmonizome dataset Allen Brain Atlas Adult Human Brain Tissue Gene Expression Profiles
Set type: tissue
Association: gene-tissue associations by differential expression of gene across tissues
Measurement: gene expression by microarray

High expression (1252):
MINAR2, NR0B1, DGKK, NIPAL1, SOX1, ANKRD34B, THBS4, LINC02880, HES5, ABCB6, SORCS3, MAMLD1, CYP4Z1, SPRR2G, AHI1, EPCAM, TLE6, DIAPH1, HMGN5, SLC26A8, FNDC3A, SMCO4, PYGO2, KCNIP1, LOC728392,
NXF5, BEX5, ZNF826P, WNT4, PBX4, GHR, NUDT11, HTATSF1, CASK, DIRAS3, CRELD2, M6PR, SLC1A4, C22orf42, TMEM31, LINC00470, LONRF2, NEXMIF, PGR, TRIB1, DZIP1, ITM2C, GABRB1, LOC150519, RAB9B,
MC3R, TMEM215, GSTA1, TRIM24, TAOK3, GAA, CPNE2, COL9A1, LPIN2, AIRE, NXF2, CHRM5, RAP2C, CXXC4, C17orf67, NOL4, FMO2, ZCCHC12, POTED, KRABD4, FGD3, BTBD17, RYR1, GALNT16, ZCCHC18,
PCDH17, STK26, SCML4, ARHGAP6, PUM1, NAGS, GLRA3, XK, GHRH, MALL, LOC375196, ZMYM3, N4BP2, HMGB1, CDH4, ADCYAP1, SIMC1, NUDT10, NSUN7, MSANTD1, SGCZ, DZANK1, GABRQ, CCDC74A, ANKRD54,
TCEAL2, ADGRG1, AGRP, ZNF502, COMP, IGSF22, SHC2, POMC, KBTBD6, RD3, AKAP14, ZNF275, POTEI, LAIR2, KCNJ5, IQGAP2, ZXDA, TUFT1, ATP2C2, IL7, LOC390705, DKC1, HACD3, MARCHF1, BAIAP3,
EPHA10, CYP4Z2P, MYH7, B3GNT1, ATXN3, RAX, ZFP90, PCDH19, CANX, ZNF185, AR, GOLM1, MAP2, HMGB3, SLC22A17, ERICH5, TMEM100, DTD1, ANKRD20A12P, GSTA3, NDN, TOX2, MEAF6, LMAN2L, SIX6,
SMARCD3, IFT74, TBL1X, MIR137HG, ODAD4, NRARP, LKAAEAR1, GREB1, TMEM91, PABIR3, TUBB8, LINC01114, HS6ST2, SLIT2, OXTR, C10orf67, CCDC7, NID1, WDR97, CCDC74B, ANKRD20A13P, PGAP1, PHF21B, ANKFN1, TBC1D14,
PCSK4, PTH2R, CD36, CFAP91, RBP4, SOX14, ZNF280A, CCDC187, ZNF10, LOC642929, TMEM35A, WNK3, DEUP1, CCPG1, TSPAN6, SCARF2, DNAAF4, DSCAM, PXDN, TMA7, NOP58, POGLUT1, CFAP47, SAMTOR, GABRA3,
PTN, WNT7B, OC90, NME9, TNFAIP2, CSTF3, PSMA3-AS1, UGGT2, FKBP11, ASPG, SLC22A6, CALY, GSTA2, L3MBTL1, SLC25A36, SPIN4, SHFL, SLC22A3, AIG1, VAX1, NPVF, FBXO6, RADX, NINJ1, SGSH,
BLCAP, NR2F2, ISYNA1, TMEM74B, GDPD2, TEX26, CABLES1, MAGED4B, CITED1, CRYGA, DNAH14, ARHGAP36, CIMIP2C, EFHC2, PEG3, TBL1Y, WDR75, PPP2R3B, ATAD2, TRDN, UBAP1L, LINC00937, LOXL3, SYTL4, LOC729973,
ZNF280B, EID1, CAPN12, MAGEL2, DLEC1, PCDH11Y, HPSE, ELAVL1, PLXNC1, NUDT17, TRO, MGAT4C, FAM133A, ACO1, PTGFR, TCEAL5, FSIP1, TRIM66, PPIL4, TSPYL2, LOC155060, GRM7, ITGB3, ZNF518B, ATP10D,
CIMIP6, AKIRIN1, VWA5A, ANKRD20A11P, POR, NLGN1, LILRB2, NGB, LSM12, BTG3, ZDHHC8BP, OCRL, GLI2, AEN, ZSCAN1, KCNE2, CDK20, VWCE, SUN3, DRC11, PRR15, TMEM248, PRR5-ARHGAP8, FHOD1, SEMA5A,
LGALS7, DHRS2, GABRG1, NOP56, PON3, ISL1, CASTOR1, FAM169A, ZMYND10, PEX11A, LYRM2, ZC3HAV1L, HENMT1, SCN5A, DNALI1, HMGB1P1, GLRA2, CXCL2, SOX11, MPHOSPH6, GSPT2, LOC644662, TPST1, NTSR2, UNC119B,
FUBP1, CD200, IMPACT, TBPL1, GALR1, TRIM14, CFHR4, PAPOLG, SAXO2, NPHP1, FBXO21, PAM, IGSF1, ZFR2, PYGL, PRKG1, LORICRIN, LPA, TFPI2, TMEM181, ANKRD20A9P, DCANP1, TOR3A, TMEM106B, DRC12,
KLF5, NAT10, MAGEC3, PCSK1N, TMEM130, HMGB3P27, DNAH7, SCN7A, HDC, MYL7, MAOA, FKTN, ARHGEF26, HMGB3P6, PCDH15, GPR143, THBS3, ZNF613, PDGFC, PRMT9, EIF2AK2, RNF25, CACNA2D1, ADAMTS7, ANKDD1A,
FAM238C, DPP7, HSPH1, C1QL2, GEN1, C16orf82, SPEF2, PEG10, PABPC1L2B, FAM161A, CYP4X1, ZNF674, BICC1, ZCWPW2, ADGRL3, FUCA1, SLC25A21-AS1, GABRE, KIF27, SYT6, G3BP2, CPAMD8, KLHL1, SLC25A21, LRP1B,
SHISAL2A, SOX3, ANKRD36BP1, RWDD2A, DNAAF1, CEP20, CDKL4, LOC100132831, HMGB3P1, PHF1, IFT140, PPP2R5E, MMAB, IRF5, AK8, ARID4A, IGFN1, TRIM71, CD5, SYT10, GSAP, FBXL2, TTC21A, SPINK9, DNAI7,
ANKRD20A3P, CCT5, DHRS3, LGALS7B, C2orf72, RCN2, CYP2D6, NIFK, L3MBTL3, POM121B, HTR7P1, SPICE1, CT55, USP51, NEK4, FNDC9, WEE2-AS1, AKAP13, GLOD4, MOCOS, SLC26A11, SRP19, RALYL, TAF1B, TP53TG3,
RNF216P1, EFNB3, LRIG1, GPX3, SLC51B, SCGB3A1, A2ML1, CCDC181, CLBA1, TLL2, LOC200726, GSTA5, ZNF331, NRSN1, USP27X, GPR6, TERF2IP, MEST, PMCH, AIFM2, ELAPOR1, SCARNA17, GSTM3, SPATA4, DLL3,
PPAT, GREB1L, LRRC9, WDR43, GRHL1, POLR1F, ANP32CP, CFAP251, NOPCHAP1, PLOD2, KLHDC8B, CFAP90, KLLN, PDCD5, TCEAL4, PABPC1L, MARVELD1, WDR19, TTC8, IL13RA2, DRC1, PNPLA4, GSTT2, WDR49, NIPSNAP3B,
BRINP3, IGSF5, RNGTT, ZNF735, PAK1IP1, C17orf107, VDR, UBR1, GPX7, RBBP8, TDRD9, DAW1, PLIN5, ADAM29, BTNL8, PLCB2, CBLN4, MOV10, TOX3, MLLT1, CRABP2, TSBP1, FLJ40288, LY6K, HRH3,
FGFBP3, TMX4, GLI1, WDR3, DUT, ANKRD20A8P, DACH2, GHSR, LOC728613, C5AR1, IGSF10, RSPH4A, CFC1, PNMA5, VANGL2, HCRTR2, NHS, KIF4A, ANKRD30BP2, CSMD3, PLRG1, CEACAM4, MMD2, C6orf118, CFAP70,
DYNC2H1, EFCAB12, RBM22, CTH, MIPOL1, ZBED10P, TP53BP1, FST, M1AP, LRRC61, CTHRC1, WDR6, NOG, PPP1R42, NKAIN4, GNG2, PPP1R16A, LEPR, SNRPF, HDAC7, MBNL3, DDX25, TBC1D13, TCTN1, GPR149,
DMRTC1, C2orf66, PLSCR5, C12orf75, QRFPR, OR13C2, PLPPR3, VSTM5, HEYL, TRMT112, WNT5A, TCEAL1, RAB34, HYCC1, RGS22, ANKRD55, SYTL5, GPC5, SPMIP8, FLVCR1-DT, FGF2, CCNC, DDX24, CYB561, CFAP92,
ATG9B, FAM117B, PROS1, CRYGD, ACOT12, ECEL1, JAK3, LOC642852, SAXO6, G3BP1, HCRTR1, INTS3, SLAMF7, ID4, LOC441666, TRPC6, C2orf81, AK7, DYRK3, TRAIP, ZC2HC1C, TMEM150A, NANOS1, PLSCR4, RGS2,
DCDC1, GLUD2, RND3, LRRIQ1, ROR2, CCR7, CCDC191, IQCH, SOX2, CBX1, MAOB, APOE, FAM181A, RSPH1, TDRD12, CFAP69, PACRG, TXNRD3, MAGED1, GPR45, IRX5, SLC7A3, WNT2, CFAP61, EGFEM1P,
HCRT, NEK10, PLK3, PDGFRL, GRIK1, LRRC37A3, INO80C, LRP8, ANKRD17, CMBL, LY6H, RTP5, ACCS, NAP1L3, TMEM17, COL22A1, GORAB, KIF22, GPRIN2, TTC23L, TM2D3, ZFP37, PIWIL2, CARTPT, ATE1,
SEMA4A, SAMD13, OPRK1, USP18, GNAS, TNS3, MRPS26, CALCR, CCNO, PPHLN1, MST1P2, PCDH11X, HGSNAT, SCN9A, GAL, PCDH7, ARHGAP42, CEP89, BEX4, LAPTM4A, ERAS, OR52E8, APOC1, OR13C5, OTP,
DYNC2I2, JAZF1, TIMCC, LOC100131510, LINC00467, SPINT2, ANKRD20A7P, HPGD, ABCC4, GABRG3, CUL4B, HSPBAP1, GOLGA8J, MRPS6, ASIC2, ZNF449, PTPRM, CIRSR, IRAK1BP1, MED12L, DNAH6, FANK1, P2RY1, ZNF512, QPCT,
SRSF12, LOC729722, CYP4F35P, RIMBP3, MSMO1, TENM3, POFUT2, HTR1D, GPRASP2, TMEM67, C22orf23, UBQLNL, SPRYD7, LRCH2, TUBB, NBDY, CADM1, SOWAHC, SPA17, LOC440934, PCTP, ZDBF2, UQCC2, SPACA9, CRIM1,
FBP1, XIAP, SHISA5, TRAPPC3L, FADS2, PIBF1, NBN, PCOLCE2, TMEM196, TUSC3, GADD45GIP1, POLI, WDR5B, MSH3, TMEM255A, PPM1N, C11orf16, NAT16, GADD45B, PSMG4, SERPINI2, FOXD1, CCDC30, CD300A, NOS1,
FBXW8, METTL5, LTBP4, SGSM1, DAP3, NKAIN3, EPB41L4B, LOC100128174, BHMT2, GNG4, GDF10, TNRC6A, DMGDH, ZMYM2, MLEC, IKBIP, ADNP, ABAT, IL18R1, HEY1, IFT81, FAM76A, GOLT1A, DHX40, ANOS1,
ZSCAN18, CFAP44, LOC100289026, CFAP206, FABP5, MST1, FIP1L1, PARD3, TDRD5, FAM9B, ARMH1, NAP1L6P, SNRPD2P1, MYDGF, NUFIP1, CBX5, NQO1, GDF1, ODAD2, IQCK, OR1L4, SMARCA1, HSD17B7, SLC22A4, TMED10P1,
ANKRD20A5P, AASDHPPT, KLHDC10, TPO, LOC100287869, DRC2, GPR139, SLC7A10, GBP7, SLC4A4, UBE2Q2P1, GLT8D1, GUCY2F, ST8SIA4, INSL5, RAB36, HMGCR, TMEM41A, DERL1, TTC28, USP17L8, SUSD4, MRPL30, LETR1, MAT2A,
FFAR4, TEX9, ERO1A, PREPL, CEBPD, DYTN, ELAC1, NRP2, RNF128, SLX4IP, ZNF319, B4GALNT4, IQUB, FAM120AOS, ALDH5A1, SIVA1, CCDC112, ZMAT1, CAMLG, SCN3A, GNG8, PABPC1L2A, FNDC3B, RSPRY1, TEAD1,
OAS1, KCTD10, LRIF1, CACUL1, RSPH9, KATNAL1, SCFD1, C9orf78, POU2AF3, TCEAL3, CCDC8, SLC7A4, TRMT112P6, NPB, USP11, PTPRJ, LARP7, ARMC2, FAM216A, IRF9, SERPINE1, DDAH2, NDUFAF2, ERICH3, HS3ST4,
CHRNB1, PRDM12, GSTP1, CHPF2, PLSCR1, PLAA, TP53I13, STK36, TMEM114, SPPL3, CD8A, PHF13, B3GALT5-AS1, STMP1, GPR179, MYL11, PEX39, PCYOX1, TMEM158, B3GALT6, CEP290, DHX58, CHODL, OVCH1, EFEMP2,
RNF2, EFNB1, RGS17, SERPINE2, ZBED11, CCDC125, CFAP46, EFCAB7, RXRG, LINC00623, KAT2A, MYF6, RHBDD2, PTDSS1, HMGB1P16, HMGB3P22, DRC3, CIBAR2, SLC17A8, STRAP, GLUD1, RNASE6, CDC25A, CC2D2B, CEP135,
CDH2, IER3, OXT, TMEM260, TBC1D32, ZNF516, LOC441052, TTPA, CDHR2, PLD6, RNPS1, MOCS2, CFAP43, SPMIP5, CCDC170, COQ2, N4BP2L1, MSRB2, TTC14, DNAJC25-GNG10, IGF2BP3, CELF6, BCL2L10, DOK1, KIF7,
WDR91, TSEN34, CTSC, MPHOSPH8, DIAPH3, TEKT2, TTC5, ZNF568, VSTM1, FAM91A1, IRX6, KIAA1191, SST, NTNG1, YME1L1, SMG8, ABI3BP, GNG10, TMEM47, DRAM1, MORF4L2, PLCE1, PIM2, NUCB2, SAMD3,
SETD4, FHAD1, LRRC56, HEY2, CREBRF, EP400P1, ZC3HAV1, HERC5, SRP72, DCSTAMP, NOL8, ATXN3L, DLK1, RXRA, ADGRA3, RESP18, MED16, ATP5IF1, SSRP1, CHST8, SRP9, CFD, NPAS4, MTHFD2L, HYDIN,
RGS9, PPM1F, SLC25A30, GRB10, MIR7-3HG, SKIL, SCG2, SLC7A7, ADRA2C, TTC13, BAALC-AS2, PBXIP1, LYPD1, NT5C3A, NXN, TSPAN33, ZNF597, APOBEC3F, SUOX, RALGPS2, TMEM263, MORN5, OR13C4, RBAKDN, CD86,
MIR9-1HG, ANKRD30BL, MX2, PLB1, SEL1L2, TOMM20L, TMEM231, CNOT7, DNAI4, LINC00158, SLC5A3, NOP14-AS1, STXBP4, DNAJC24, STX17-AS1, AMACR, HCG18, SPARC, INTU, CD6, CFAP73, P3H2, DNAAF19, RERE, IFT43,
ZNF285, RAB3B, N4BP2L2, NEK11, NCAM2, PDLIM5, KCNE3, MEDAG, ATP6V1D, ASS1, KIAA0586, ERICH2, AREG, RRAGB, TPPP3, RAB11FIP1, SLC5A12, IHH, TBX19, FOXD4L4, SMIM10L2A, PLTP, SMC6, THSD7B, ACOX2,
ING2, FAM90A1, POLD3, AMIGO2, VWDE, LOXL1, IL27RA, NEBL-AS1, SLC2A4RG, AMPD2, ODF2L, NAA30, LINC00310, COL7A1, MGST1, CFAP20DC, PIERCE1, OTULINL, ABTB3, NAP1L5, TTC22, SNX7, CNGB1, KRT32, ATP6V0E2-AS1,
B3GALNT1, CFAP210, RTP1, RCC1L, DCLK2, UFL1, PARG, CCL25, SAXO4, FAM47E, CASD1, CDC14A, ANKRD50, SLC13A5, GCK, C4A, GPR88, GOLM2, WDR27, USP24, MORN4, SLC8A1, SSB, EIF4BP3, CREB3,
IL7R, WDR35, CALHM6, STK32A, GALNT3, PHLDB3, ZNF443, TET2, PRKACB, NXPH1, SOX9, LOC100049716, SOX30, TMTC1, AGPAT2, CITED4, CD24, SDC2, TAB2, LPAR2, KCNN4, FGFR3, CHST7, JPT1, B9D2,
SUPT3H, CRYL1, BCL2, LRRC37A6P, JUNB, TRIM15, FABP6, IFT56, PATE2, ACTA1, CPED1, PGRMC1, TMEM39B, PLPP5, CSF2RB, BPHL, CCDC93, DNAH12, RNF180, STAT1, DYDC2, CD200R1, GPALPP1, CCDC6, C20orf203,
GLG1, NECAB2, AVP, PLIN1, STOX1, ZMYND8, SLC27A2, SEL1L, CAPSL, MACROD2, RAB2A, IL1B, KANSL1-AS1, TSPYL5, ZCCHC17, PLPPR5, MS4A7, RAN, POLR1B, LMNB2, LOC389607, STMN2, ITGA3, TTLL3, STAR,
TTC29, ZNF510, DNAJC21, VAV1, IFIT1, PSMB1, NEK9, TMED8, RPAP3, SFXN4, LTB4R, P4HA2, DHRS12, RBM43, PXDC1, PTK7, SARAF, NPPB, RANGRF, FADS1, UCP2, SREK1, ZNF483, ANTXR2, CPO,
C11orf97, MAGEH1

Low expression (357):
MED11 WDR45 PARP1 AOPEP DSP PCSK6 FUNDC2 ZNF684 TIFA DMRT2 PIK3C3 RFC4 TK1 SLC47A1 HSD11B1 NUDT1 SDHC KIF1C TRAK2 CSTF2T F5 CHN2 ZNF271P MINDY3 GATC
PAQR4 ACTN4 LDLRAP1 TGM2 NFKBIB ZNF488 SPOCD1 TSPAN15 PLA2G7 SLC24A2 EIF1AX HAGHL SUN2 AMOTL2 SPATA2 NDUFB10 TM4SF18 CENPB SLC44A1 PCBP2 CCDC167 PRKCH GPD1 C11orf24 FOXO3
IDI2 SETD7 SDR39U1 PEX16 UBE2G1 BIRC5 KIF25 LAMA2 CCNI CILK1 OR1D5 PKM CAPN13 DEGS2 GJB1 BRMS1 MFHAS1 MRPL12 OIP5-AS1 PVALB CDR2L SERTAD1 NOP9 UBL7 JOSD2
MAP3K11 TTTY4B SLC6A10PB TYRO3 SVEP1 CXXC5 LLGL1 CDK19 CRYBA2 ADGRA2 TFEB ST6GALNAC1 COA4 MYO1D VAV3 KLF9 ITM2A PSME4 ARAF TRADD RAPGEF5 ZFP64 FOLH1B ZBTB4 ADAMTS4
ENPP6 ELOVL1 ZBTB7A MYH9 ZC3H3 HSPA12B PDHB BTD HPN ZSCAN29 PLXNB3 SRARP FRYL ABHD5 NAPA CPLX1 ARL4D CHAMP1 RGCC ATAT1 NFAM1 RAB5B GATB CYB561D1 OSTF1
GEMIN7 MGLL RECK ZNF664 CHST10 FBXO28 SIRT2 MXRA7 ANKRD13A CCNB1IP1 EMC2 SNRPE MRM3 EDN3 OTUD7A KRT83 BAX KLK6 ADO ZDHHC9 CYP27A1 MED18 TMEM139 NEUROD2 PACSIN3
KPNA5 SLC38A5 GNB1 PCCB CPSF2 CA4 SEPHS1P4 SLC25A5 KNG1 SH3BP5 FAM53B GAPDH P2RX7 RAB33A IVNS1ABP SETD3 NKAIN2 MYO6 GPCPD1 TRAPPC6A OR6W1P NXPE3 SH3PXD2A STK39 RAB5C
WNK1 TSPAN5 RTF2 ANP32B ZSCAN31 RNF5P1 SKP2 SSH2 H2BC12 TMEM204 ISOC2 TSSC4 PRIM1 PCDHB2 DIRAS1 TMEM141 HIRIP3 GRM3 SEMA7A EHMT1 GTF3A SLC35A4 CEP128 SLC36A3 R3HCC1
FH PPP1R16B CNDP1 USHBP1 HSPA1L SLC39A8 FEZ1 GPANK1 MYO18A TMEM256 TMC7 SCAMP1-AS1 SLC4A2 CASTOR3P PPCDC PLPP2 GATAD2B FXYD4 MOSPD1 BTBD16 SFXN3 NFIX ADCY1 COX10 SLC38A12
SCN1B LDLRAD4 STARD5 CDKN1B HIGD2A CEND1 TNFSF10 ABCA8 ZNF524 ATP2B2 SDHA ECSCR DEXI CRYAB ABCA2 MOGS SIK2 EPHX4 NAXD MRPL58 UNC5B COX7B POLA2 ANKRD40 ZDHHC3
HMBS FGFR2 RIPOR1 MGAT5 RDH5 AZGP1 GMPR2 CHMP6 TNFAIP1 DSCC1 SCLY TMX2 TAF5L SYNDIG1 RWDD1 ZIC5 TMEM63A EIF2S3 CRYBG1 CDKN2C FBLN7 STRN IDH3G PLEKHH1 NIPAL4
DCTPP1 ZMAT5 KRTAP4-4 MMACHC VWA2 IMMT ANP32BP1 PDCD6IPP2 BNIP3L CRBN LINC01521 LOC729317 FAHD2A USP31 ATP5F1D WIPI1 PPP1R12B TRIM41 SLC35F6 TMEM198B ESRRG LANCL1 AIMP2 ARHGAP21 PROCR
CLMN TLX2 SLC35B3 RPS6KB2 WBP2 INPP5A BTBD3 CARNS1 RAP1A RDH12 LOC440181 PTAR1 NUP155 RTN4 NUBP2 AMER2 BORCS6 MTUS1 GOT1 DAZAP2 ELMO1 FAM20C SEZ6 TRMU TAPBP
RRS1 NDUFB3 STAC3 NES MRPS12 TCOF1 CLCN4 ATP6AP1L FA2H LOC652276 DMXL1 MRPS28 EIF3K MYBL1 ZBTB47 PGM2 CIPC MTDH TRIR SACK1E OIP5 RUMY4 SEC14L5 UXT CUTA
USP2 FGF22 MRAP DNAJC27 UQCRC1 ZNF385B UBE2A
